Organism: Mus musculus
Source: MSigDB 2026.2.Mm, Mammalian Phenotype Ontology

Members (499):
Pip4k2c Cyb561a3 Dtnbp1 Ppp2r2b Emc4 Snca Atp13a3 Spag7 Zfp251 Traj18 Farp1 Rab11fip1 Trarg1 Nt5dc3 Fyn Actb Lactb Chrdl1 Foxa3 Gngt2 Cdc34 Cd33 Rin3 Bhlhe40 Gpatch4
Dnajb7 Lep Nudt13 Efna5 Psg22 Plac9 Impact Cyp4b1 Alkbh7 Stx16 Slc43a2 Hecw1 Ube2w Herc1 Cdk5rap3 Evi5 Ehf Enho Syce1 Ipo11 Aifm3 Pigc Glp1r Slc30a2 C1qtnf5
Duoxa2 Ppp6c Gbe1 Alg2 Tspan18 Hcfc2 Htr7 Ccdc88b Agpat4 Btbd9 Atr Gtpbp10 Gramd1c Defb20 Rilpl2 Igf2bp2 Pdpr Tars3 Kif21a Bach1 Coq6 Mss51 Marchf6 Cldnd2 Ercc5
Or12d17 Zdhhc2 Nol8 Fbxo2 Spryd7 Atp8b1 Clcnkb Ylpm1 Cdv3 Dnajc30 Hyal6 Nrcam Rnf10 Ccnd2 Ing5 Pou2af3 Ppp2r1b Nadk2 Cyp17a1 Iqsec3 Rras Cyp19a1 Itch Exoc3 Cacna1b
Mon1a Cacna2d1 Cfb Atp2a2 Pkn1 Gpnmb Nrsn1 Tcerg1l Rrp8 Ralgapa1 Hibadh Gcgr Plaat3 Arpc5l Abi2 Gad2 Cinp Hsf5 Tspan13 Rapgef4 Crtc2 Pitx3 Rilpl1 Hoxc12 Prkaa2
Rfx7 Duox2 Ap3s1 Spryd4 Cdc20 Lepr Gtf2ird1 Prkab1 Gbp2 Or10p1 Nat8f2 Akr1d1 Usp15 Igsf11 Nae1 Rnf123 Mlx Spock1 Ltbp2 Dsc3 Dnajc5g Angptl3 Fshr Enpp1 Cldn12
Kbtbd2 Cul4a Dhx30 Letmd1 Siva1 Mapk15 Vti1a Kcnn4 Dlgap4 Blcap Grem2 Dnajb3 Setd4 Elovl5 Tmprss6 Nrxn1 Abtb1 Hmgcr Pygl Ces1g Lonrf2 Chp2 Ccdc51 Trim37 Pfkfb2
Rab39b Lyst Sp6 Sfxn1 Nobox Faah Mir184 Hnf1b Adgra1 Exosc3 Stox2 Mir203 Prdx3 Clu Pycr2 Hadha Slc6a6 Macir Synrg Tubb4a Helz2 Gls2 Irag1 Rspo4 Adora2b
Tmem260 Robo4 Dbn1 Zbtb22 2010003K11Rik Pskh1 Pdia6 D630045J12Rik Vwa8 Bcl11b Lbp 4930563E22Rik Mcu Dgkd Ccl25 Laptm4a Zgpat Sgk3 Abcd3 Patl1 Trim39 Parp1 Dmwd Anxa3 Fam186b
Paupar Fndc4 Ash1l Ctsm Tns3 Mbd6 Ankib1 Sval1 Cldn13 Prss8 Cep57l1 Hadhb Pparg Cilp2 Tiparp Tmtc4 Brat1 Cyb561 Tmem240 Nxn Gck Creg2 Ncoa5 Mrpl22 H13
Arrdc1 Daam2 Ttbk1 Kcnk16 Evl Xkr5 Fstl1 Kcnj11 Coq8b P2ry14 Ap1s2 Gigyf2 Ghrh Asb7 Lpin2 Mars2 Scamp2 Emc10 Tafa2 Masp1 Cd36 Slc50a1 Cluh Jam3 Cand1
Aldh1b1 Gabra2 Abcg5 Sbf1 Pudp Washc4 Btg2 Arid1b Slc2a2 Irf8 Jmjd4 Cry1 Slc22a1 Stk33 Gfpt2 Ptch2 Sebox Itga11 Sox30 Hsd17b8 Qsox2 Bbs5 Hipk3 Dcun1d3 Appl1
Zfp616 Pofut4 Arf2 Mtnr1b Rexo2 Gimap6 Mrap2 Adra2a Arnt2 Dlgap2 Baz2a Gkn2 Lamp5 Dynlrb2 Atp10a Zfp787 Ninj2 Cenpe Sox17 Aspa Loxl1 Tulp3 Or4m1 Hspb3 Gnao1
Rbm6 Egfem1 Grik3 Ncoa1 Timm44 Trappc9 Jade2 Tnni2 Gdpd2 Jup Tg Fhip1b Slc6a8 Sp5 Mpz Eml1 Paox Col18a1 Or5b112 Insm2 Cxcl9 Cbx6 Zfp36 Gpc4 Bscl2
Pkd2l2 Fbf1 Lzic Arel1 Nos3 Stk38 Mettl6 Runx2 Phkb Cnot3 Baiap2l1 Qsox1 Plcz1 Pla2g2e Atf2 Alms1 Taf15 Nagk Rnf216 Cidec Wwp1 Agl Marchf3 Adgrf5 Nek2
Acadvl Sox21 Creb3 Ephb4 Slc25a46 Mfap2 Rgs2 Fbxo11 Ccdc120 Poc1a Uprt Kctd7 Rbp1 Rad1 Irx3 Spata7 Eif4g1 Abhd12b Bag2 Hycc1 Spart Spag4 Camk1 Macrod2 Nsun5
Ppm1a Mkrn3 Tmem79 Pcsk5 Rnps1 Kntc1 Vegfb A830018L16Rik Pate4 Gpr82 Klhl32 Slc39a4 Epb41l1 Far2 Sec31a Cox7c Myh10 Trps1 Dnase1l2 Slc24a5 Cpe Pcgf1 Trim55 Ogn Upf3b
Irgm1 Arv1 Mocs2 Eif4g2 Wdtc1 Tenm4 Trip13 Med11 Sdhb Nfatc4 Kcnh6 Slc44a4 Ghr Cdh23 Mettl18 Isl1 Alx3 Tnfaip3 Clvs1 Lcn2 Cyb5r3 Parp2 Stx19 Lpar1 Lcp1
Cxcr1 Kcnh3 Fmo5 Gys2 Knstrn Gpr45 Trmt2a Strn3 Atrip Cast Pkn3 Shisal1 Atp5mc2 Srp9 Elmo1 Spry4 Tnks Akr1b8 Uri1 Tmprss2 Wdr6 Cep126 Foxo6 Pacsin2 Abhd16a
Trpc4ap Ndrg1 Rph3a Pdp1 Gpr142 Insig1 H1f10 Cyp4f16 Map3k1 Abca7 Vkorc1l1 Mgme1 Crx Uchl4 Mep1a Wdr36 Fezf2 Hc Prag1 Gh Fnip1 Msi2 Rbm39 C2cd5

Gene list: MP_ABNORMAL_FASTING_CIRCULATING_GLUCOSE_LEVEL
any anomaly in the amount of glucose in the blood at some defined time point after eating compared to controls
Exact source: MP:0013277
